Organism: Homo sapiens
Source: Enrichr library huMAP
Set type: proteins that physically interact with the named protein or belong to its complex
Resource: http://proteincomplexes.org/

Genes (98):
- ATP5F1A (ATP synthase F1 subunit alpha)
- ATP5F1C (ATP synthase F1 subunit gamma)
- ATP5PO (ATP synthase peripheral stalk subunit OSCP)
- CALR (calreticulin)
- CANX (calnexin)
- EBNA1BP2 (EBNA1 binding protein 2)
- EEF1G (eukaryotic translation elongation factor 1 gamma)
- FAU (FAU ubiquitin like and ribosomal protein S30 fusion)
- FBL (fibrillarin rRNA 2'-O-methyltransferase)
- G3BP1 (G3BP stress granule assembly factor 1)
- H1-2 (H1.2 linker histone, cluster member)
- H1-5 (H1.5 linker histone, cluster member)
- HNRNPU (heterogeneous nuclear ribonucleoprotein U)
- HSP90AB1 (heat shock protein 90 alpha family class B member 1)
- IGF2BP1 (insulin like growth factor 2 mRNA binding protein 1)
- IGF2BP3 (insulin like growth factor 2 mRNA binding protein 3)
- MTHFD1 (methylenetetrahydrofolate dehydrogenase, cyclohydrolase and formyltetrahydrofolate synthetase 1)
- NAP1L1 (nucleosome assembly protein 1 like 1)
- NAT10 (N-acetyltransferase 10)
- NOL6 (nucleolar protein 6)
- NOLC1 (nucleolar and coiled-body phosphoprotein 1)
- NPM1 (nucleophosmin 1)
- NSUN2 (NOP2/Sun RNA methyltransferase 2)
- PES1 (pescadillo ribosomal biogenesis factor 1)
- RACK1 (receptor for activated C kinase 1)
- RBM34 (RNA binding motif protein 34)
- RIOX2 (ribosomal oxygenase 2)
- RPF2 (ribosome production factor 2 homolog)
- RPL10 (ribosomal protein L10)
- RPL10A (ribosomal protein L10a)
- RPL11 (ribosomal protein L11)
- RPL12 (ribosomal protein L12)
- RPL13 (ribosomal protein L13)
- RPL14 (ribosomal protein L14)
- RPL15 (ribosomal protein L15)
- RPL18 (ribosomal protein L18)
- RPL18A (ribosomal protein L18a)
- RPL21 (ribosomal protein L21)
- RPL22 (ribosomal protein L22)
- RPL22L1 (ribosomal protein L22 like 1)
- RPL23 (ribosomal protein L23)
- RPL23A (ribosomal protein L23a)
- RPL24 (ribosomal protein L24)
- RPL26 (ribosomal protein L26)
- RPL26L1 (ribosomal protein L26 like 1)
- RPL27 (ribosomal protein L27)
- RPL27A (ribosomal protein L27a)
- RPL3 (ribosomal protein L3)
- RPL30 (ribosomal protein L30)
- RPL31 (ribosomal protein L31)
- RPL34 (ribosomal protein L34)
- RPL35 (ribosomal protein L35)
- RPL35A (ribosomal protein L35a)
- RPL36 (ribosomal protein L36)
- RPL36AL (ribosomal protein L36a like)
- RPL37 (ribosomal protein L37)
- RPL37A (ribosomal protein L37a)
- RPL39 (ribosomal protein L39)
- RPL3L (ribosomal protein L3 like)
- RPL4 (ribosomal protein L4)
- RPL6 (ribosomal protein L6)
- RPL7 (ribosomal protein L7)
- RPL7A (ribosomal protein L7a)
- RPL9 (ribosomal protein L9)
- RPLP0 (ribosomal protein lateral stalk subunit P0)
- RPLP2 (ribosomal protein lateral stalk subunit P2)
- RPS11 (ribosomal protein S11)
- RPS12 (ribosomal protein S12)
- RPS13 (ribosomal protein S13)
- RPS14 (ribosomal protein S14)
- RPS15 (ribosomal protein S15)
- RPS15A (ribosomal protein S15a)
- RPS19 (ribosomal protein S19)
- RPS20 (ribosomal protein S20)
- RPS23 (ribosomal protein S23)
- RPS25 (ribosomal protein S25)
- RPS27 (ribosomal protein S27)
- RPS27A (ribosomal protein S27a)
- RPS29 (ribosomal protein S29)
- RPS3 (ribosomal protein S3)
- RPS3A (ribosomal protein S3A)
- RPS4X (ribosomal protein S4 X-linked)
- RPS5 (ribosomal protein S5)
- RPS7 (ribosomal protein S7)
- RPS8 (ribosomal protein S8)
- RPS9 (ribosomal protein S9)
- RPSA (ribosomal protein SA)
- RRBP1 (ribosome binding protein 1)
- SLC25A3 (solute carrier family 25 member 3)
- SLC25A4 (solute carrier family 25 member 4)
- SLC25A5 (solute carrier family 25 member 5)
- SLC25A6 (solute carrier family 25 member 6)
- SRPK1 (SRSF protein kinase 1)
- SSB (small RNA binding exonuclease protection factor La)
- TSR1 (TSR1 ribosome maturation factor)
- TUFM (Tu translation elongation factor, mitochondrial)
- YBX1 (Y-box binding protein 1)
- ZNF622 (zinc finger protein 622)

Gene list: RPL8
